Organism: Homo sapiens
Source: DisGeNET, all sources
Class: Disease or Syndrome

Score 0.1 to 0.3 (7):
ATRX, FBN1, PTPN11, PAPSS2, LONP1, NIN, TBC1D24

Score below 0.1, mostly text-mined (3):
- CD38 (CD38 molecule)
- ESR1 (estrogen receptor 1)
- IL6 (interleukin 6)

Disease: Lumbar scoliosis
UMLS: C2748518
